# hsa-miR-19b-3p (part 1 of 3)

Organism: Homo sapiens
Source: DIANA-TarBase v9

Targets supported by CLASH, HITS-CLIP (1):
NUTF2

Targets supported by CLASH, HITS-CLIP, PAR-CLIP (1):
- ITGA2 (integrin subunit alpha 2)

Targets supported by CLASH, HITS-CLIP, PAR-CLIP, qCLASH (1):
RAB21

Targets supported by CLASH, PAR-CLIP (1):
- TPGS2 (tubulin polyglutamylase complex subunit 2)

Targets supported by Chimeric fragments (15):
CRK, NXT1, ZNF585A, UBB, ANP32B, CDKN1B, CENPA, PTGES2, ZFPM2, TEX261, C18orf54, CETN3, ZIK1, FKBP10, CYP2U1

Targets supported by Chimeric fragments, HITS-CLIP (36):
ADAMTS1, ATG4C, B2M, CC2D1A, ESYT1, GFOD1, GSC, GSKIP, HYCC2, KBTBD6, MAFG, MARCHF9, MCTS1, MTFR1, OSBPL6, PCSK7, PPARGC1B, PTGES3, PYGO1, RCN2, RIOK1, RSU1, SELENOF, SET, SHISA5,
SIK1, SMARCAD1, SMC2, SPG21, UFM1, YAP1, ZNF100, ZNF146, ZNF23, ZNF518B, ZNF792

Targets supported by Chimeric fragments, HITS-CLIP, PAR-CLIP (180):
SEC23B, SOCS4, YTHDF2, PPTC7, ANKRD10, SEPTIN2, PRPF8, RNF41, NIPA1, ACTL6A, USP33, NUDT21, THOP1, RAP1A, WDR26, SEL1L, SYBU, PATL1, KMT2C, SPATA2, PIP4K2A, FEM1B, PRPF38A, MBNL2, POU2F1,
STRN3, ARID5B, SP1, NFIB, CALM2, ZNF224, POGZ, DEK, OCRL, MORC3, MTMR1, FAM169A, DICER1, CSDE1, KLF3, IVNS1ABP, ARID4B, KLHL42, KIF11, TNRC6B, ATXN7L3B, XRCC5, ATXN1L, ACAP2, LRIG1,
UCHL5, ARPC2, TMEM245, TMED7, CEBPG, PEA15, DIAPH1, ZNF710, NPTN, GSPT1, NCAPD2, ZIC5, JMY, DNAJC8, ABHD17C, PHC3, TMED2, ZMYND11, BTBD3, KPNA3, ZNF503, LMLN, ZNF639, MED13L, MALT1,
RERE, CCNE2, ZNF317, ZNRF3, ZNF567, TMEM170A, SEC23IP, CNOT6, STX6, TRIM33, TBC1D25, TLE3, UBE2K, TMOD3, SLC25A5, CCNA2, UBL3, ZBTB11, ZFP36L2, ZNF267, ERBIN, SPAST, MAP4, RASSF5, NAA25,
ZNF805, ZNF703, KMT2A, PAFAH1B1, KLHL15, LRRTM4, HECW2, ASXL2, IMPDH1, NUP153, CARM1, GTPBP10, SETD5, KIF18B, SKIDA1, NUP54, PDE3B, MRTFB, ABHD5, WBP1L, RPS6KA5, MDM2, BEND3, FBXL5, ERCC4,
SOCS6, AMMECR1L, AKAP1, CLIP1, LBR, TAOK1, PNISR, GNAI3, GTF2A1, INO80, HNRNPUL1, FZD6, RNF11, PSAP, HOXA5, LONRF3, KHDC4, MTF1, IRF2BP2, GALNT18, E2F8, CCDC186, ADNP2, DERL1, SGPP1,
SLC6A6, PYGO2, MIER3, MGA, IGSF3, ZNF711, MFHAS1, ZNF180, MED12L, GATA6, S100PBP, CGN, CCNT2, DDX6, FEM1C, TNPO1, HIF1A, NUCKS1, AKIRIN1, EDEM1, NCBP2, ACBD5, CCDC137, HNRNPF, CEP350,
YY1, HIGD2A, RAN, NR3C2, ZDHHC7

Targets supported by Chimeric fragments, HITS-CLIP, PAR-CLIP, qCLASH (32):
CLTC, CD46, PGGT1B, ATP6V0E1, VAMP3, VEGFA, TAF4, ERO1A, SLC38A2, CRKL, JARID2, LONRF1, PRRG4, CCDC88A, MT-CYB, F3, SNX27, ATG14, TMEM106B, SEMA4C, HNRNPA1, TXNIP, RICTOR, AGFG1, SMARCD2,
ARL6IP1, SMCR8, CRCP, SECISBP2L, BRD10, SUZ12, SOX4

Targets supported by Chimeric fragments, HITS-CLIP, qCLASH (1):
SRP9

Targets supported by Chimeric fragments, PAR-CLIP (20):
- ZNF484 (zinc finger protein 484)
- KLHL21 (kelch like family member 21)
- ZNF217 (zinc finger protein 217)
- TMEM41A (transmembrane protein 41A)
- SUMO3 (small ubiquitin like modifier 3)
- DHX30 (DExH-box helicase 30)
- CCNG2 (cyclin G2)
- HPRT1 (hypoxanthine phosphoribosyltransferase 1)
- USP13 (ubiquitin specific peptidase 13)
- MOB1B (MOB kinase activator 1B)
- IFI44 (interferon induced protein 44)
- KPNA2 (karyopherin subunit alpha 2)
- IRF4 (interferon regulatory factor 4)
- ZMAT3 (zinc finger matrin-type 3)
- TNRC6A (trinucleotide repeat containing adaptor 6A)
- NME4 (NME/NM23 nucleoside diphosphate kinase 4)
- TMEM138 (transmembrane protein 138)
- RNF111 (ring finger protein 111)
- BLCAP (BLCAP apoptosis inducing factor)
- URGCP (upregulator of cell proliferation)

Targets supported by HITS-CLIP (4839):
A2M, AACS, AADAT, AAMP, AARS1, AARS2, AARSD1, AASDHPPT, AASS, ABAT, ABCA10, ABCA12, ABCA2, ABCA3, ABCA5, ABCA8, ABCA9, ABCB1, ABCB10, ABCB4, ABCB9, ABCC1, ABCC10, ABCC2, ABCC5,
ABCC9, ABCD3, ABCD4, ABCG2, ABCG4, ABHD11, ABHD12, ABHD16A, ABHD17B, ABHD3, ABHD6, ABI1, ABI2, ABI3BP, ABLIM1, ABRACL, ABT1, ABTB1, ABTB3, AC079447.1, AC132217.2, ACAD11, ACAD9, ACADVL, ACAT1,
ACBD6, ACBD7, ACER2, ACER3, ACKR1, ACO1, ACO2, ACOT13, ACOT7, ACOX1, ACOX3, ACSBG1, ACSL6, ACSS2, ACTC1, ACTN2, ACTN4, ACTR1A, ACTR1B, ACTR3B, ACTR8, ACVR2B, ACVRL1, ADA2, ADAM12,
ADAM17, ADAM23, ADAM9, ADAMTS12, ADAMTS15, ADAMTS3, ADAMTS4, ADAMTS5, ADAMTSL2, ADAMTSL3, ADARB1, ADARB2, ADAT2, ADCY1, ADCY2, ADCY3, ADCY8, ADCYAP1, ADCYAP1R1, ADD1, ADGRB2, ADGRD1, ADGRE1, ADGRE2, ADGRE3,
ADGRF1, ADGRF5, ADGRG7, ADGRL3, ADGRL4, ADGRV1, ADM, ADM2, ADO, ADPGK, ADPRM, ADRA2C, AFDN, AFF3, AFG1L, AFG2A, AFG2B, AFP, AGAP1, AGBL2, AGBL4, AGBL5, AGO4, AGPAT4, AGPS,
AGT, AGTPBP1, AHCYL2, AHI1, AHNAK2, AIFM1, AIG1, AIP, AK4, AK6, AK9, AKAP6, AKAP7, AKIP1, AKIRIN2, AKR1A1, AKR1C2, AKT1, AKT1S1, AKTIP, AL161785.2, ALB, ALCAM, ALDH1L1, ALDH2,
ALDH5A1, ALDH6A1, ALDH7A1, ALDOA, ALDOC, ALG1, ALG10B, ALG5, ALG6, ALG9, ALK, ALKBH5, ALKBH8, ALMS1, ALS2, ALS2CL, AMER1, AMER2, AMFR, AMIGO1, AMIGO2, AMN1, AMOT, AMPD2, AMPH,
AMY2B, AMZ2, ANAPC11, ANAPC2, ANAPC4, ANAPC5, ANAPC7, ANGPT2, ANGPTL2, ANK1, ANK2, ANK3, ANKAR, ANKDD1A, ANKHD1, ANKHD1-EIF4EBP3, ANKMY2, ANKRA2, ANKRD13D, ANKRD22, ANKRD26, ANKRD27, ANKRD28, ANKRD34A, ANKRD34B,
ANKRD36, ANKRD36C, ANKRD39, ANKS1B, ANKZF1, ANO10, ANO3, ANOS1, ANP32A, ANPEP, ANXA11, ANXA3, ANXA5, ANXA6, AOAH, AP1AR, AP1M1, AP2A1, AP2A2, AP2B1, AP3D1, AP5B1, AP5M1, AP5Z1, APBA1,
APBA2, APBB1, APBB2, APC, APEX2, APH1B, APLN, APMAP, APOB, APOBEC3D, APOC2, APOC4-APOC2, APOD, APOH, APOOL, APPBP2, APPL2, AQP4, AQP9, AR, ARAP3, ARB2A, ARF1, ARFGAP3, ARFIP2,
ARG2, ARGLU1, ARHGAP10, ARHGAP11A-SCG5, ARHGAP11B, ARHGAP18, ARHGAP19-SLIT1, ARHGAP20, ARHGAP26, ARHGAP27, ARHGAP28, ARHGAP32, ARHGAP42, ARHGAP44, ARHGAP6, ARHGEF1, ARHGEF11, ARHGEF17, ARHGEF18, ARHGEF28, ARHGEF37, ARHGEF4, ARHGEF40, ARHGEF6, ARHGEF7,
ARHGEF9, ARID2, ARID3A, ARID3B, ARID4A, ARK2C, ARL14EP, ARL15, ARL2BP, ARL3, ARL4C, ARL6, ARL6IP6, ARMC10, ARMC2, ARMC5, ARMC6, ARMC9, ARMCX1, ARMCX2, ARMCX5, ARMCX5-GPRASP2, ARMH3, ARNT, ARNT2,
ARPC5L, ARPIN-AP3S2, ARRB1, ARRDC1, ARRDC4, ARSA, ARSB, ARSJ, ART3, ASAH1, ASAP3, ASB1, ASB18, ASB3, ASB8, ASCL1, ASCL2, ASDURF, ASF1A, ASH2L, ASIC1, ASIC2, ASMTL, ASPA, ASPNAT,
ASPSCR1, ASRGL1, ASS1, ASTN1, ASXL1, ASXL3, ATAD1, ATAD2, ATAD3C, ATCAY, ATF7IP2, ATG10, ATG13, ATG2A, ATG3, ATG4A, ATG4B, ATG7, ATL1, ATOH8, ATP10A, ATP10D, ATP12A, ATP1A1, ATP1A2,
ATP1A3, ATP1B3, ATP2A3, ATP2B2, ATP2B3, ATP2B4, ATP2C1, ATP4A, ATP5MC1, ATP5MJ, ATP5MK, ATP5PB, ATP5PF, ATP5PO, ATP6AP1, ATP6AP2, ATP6V0A1, ATP6V0A2, ATP6V0C, ATP6V1D, ATP6V1H, ATP8A1, ATP8A2, ATP9A, ATP9B,
ATRNL1, ATXN2, ATXN7, AURKA, AXIN1, AXIN2, AXL, AZI2, AZIN2, B3GALNT1, B3GALT1, B3GALT2, B3GAT2, B3GLCT, B4GALNT4, B4GALT4, B4GAT1, BAALC, BACE1, BACE2, BAG2, BAG4, BAIAP2, BAIAP3, BAP1,
BARD1, BARX2, BATF2, BAZ1A, BAZ2B, BBIP1, BBOX1, BBS12, BBS5, BBS7, BCAM, BCAN, BCAR1, BCAR3, BCAS1, BCAS3, BCDIN3D, BCKDHB, BCL11A, BCL11B, BCL2, BCL2L1, BCL2L13, BCL2L2-PABPN1, BCL6,
BCLAF3, BCORL1, BCR, BDH2, BDNF, BDP1, BECN1, BEND6, BEX3, BEX4, BHLHE22, BICC1, BICD2, BID, BIRC2, BIVM, BIVM-ERCC5, BKGD, BLMH, BLNK, BLOC1S1, BLOC1S4, BLOC1S5-TXNDC5, BLTP3B, BMAL1,
BMERB1, BMP4, BMP6, BMP7, BMPER, BMPR1B, BNC1, BNIP5, BOD1, BOD1L1, BOLA2, BOLA2B, BORCS7, BORCS7-ASMT, BPGM, BPHL, BPNT1, BRAP, BRCC3, BRD3, BRD3OS, BRD7, BRINP3, BSDC1, BSN,
BTBD1, BTBD8, BTC, BTD, BTG3, BTN2A1, BTRC, BYSL, BZW2, C11orf68, C11orf87, C14orf119, C14orf132, C15orf61, C16orf46, C17orf58, C17orf75, C19orf47, C1GALT1C1, C1orf21, C1S, C22orf39, C2CD2, C2CD3, C2CD4A,
C2orf15, C2orf76, C2orf80, C3, C3AR1, C3orf80, C4BPA, C4orf54, C5, C5orf22, C5orf34, C6orf120, C6orf132, C8orf88, C9orf40, C9orf72, C9orf85, CA10, CA11, CA12, CA8, CAAP1, CAB39L, CACHD1, CACNA1A,
CACNA1C, CACNA1D, CACNA1E, CACNA1G, CACNA1I, CACNA2D1, CACNA2D3, CACNB1, CACNB2, CACNB4, CACNG2, CACNG3, CACNG8, CADM3, CADPS2, CALCOCO1, CALCR, CALM3, CALN1, CALY, CAMK1, CAMK1D, CAMK1G, CAMK2A, CAMK2G,
CAMK2N2, CAMK4, CAMKV, CAP1, CAP2, CAPN3, CAPN5, CAPS2, CAPZA2, CAPZB, CARD10, CARD19, CARD8, CARF, CARNMT1, CARNS1, CARS1, CARTPT, CASD1, CASK, CASKIN2, CASP1, CASP4, CASP7, CASP9,
CASTOR1, CATSPERT, CAVIN2, CBLB, CBLN4, CBR3, CBX1, CBX2, CBX4, CC2D1B, CC2D2A, CCDC112, CCDC126, CCDC134, CCDC141, CCDC144A, CCDC146, CCDC148, CCDC152, CCDC18, CCDC24, CCDC30, CCDC34, CCDC47, CCDC61,
CCDC66, CCDC71, CCDC80, CCDC82, CCDC87, CCDC88C, CCL2, CCL7, CCNC, CCNG1, CCNH, CCNL2, CCNT1, CCNYL1, CCPG1, CCS, CCSER1, CCSER2, CCT2, CCZ1, CCZ1B, CD163, CD200, CD24, CD274,
CD276, CD2AP, CD302, CD320, CD34, CD53, CD63, CD9, CDC14B, CDC23, CDC25A, CDC25B, CDC37L1, CDC42SE2, CDC45, CDC50B, CDC6, CDC7, CDH11, CDH12, CDH13, CDH18, CDH2, CDH20, CDH4,
CDH5, CDH8, CDK2, CDK20, CDK5RAP1, CDK5RAP2, CDK7, CDK8, CDKL2, CDKN1C, CDKN2D, CDKN3, CDO1, CDON, CDR2L, CDT1, CDYL2, CEBPA, CEBPD, CEBPZ, CECR2, CELF3, CELF4, CELF5, CELF6,
CELSR1, CELSR3, CEMIP, CEND1, CENPB, CENPC, CENPE, CENPK, CENPS, CENPS-CORT, CENPV, CENPX, CEP104, CEP112, CEP126, CEP128, CEP162, CEP170, CEP19, CEP250, CEP290, CEP57, CEP57L1, CEP68, CEP70,
CEP76, CEP78, CEP83, CEP85, CEP85L, CEP89, CEP95, CEP97, CEPT1, CERS2, CERS5, CERT1, CES1, CES2, CETN2, CFAP36, CFAP418, CFAP69, CFB, CGNL1, CGRRF1, CH25H, CHCHD7, CHD3, CHD8,
CHDH, CHGB, CHIC2, CHKA, CHL1, CHMP1A, CHMP2A, CHMP2B, CHMP4B, CHMP5, CHMP7, CHN1, CHPF, CHPT1, CHRAC1, CHRDL1, CHRDL2, CHRM1, CHRM2, CHRM3, CHRNA5, CHST1, CHST10, CHST11, CHST12,
CHST14, CHST15, CHTF8, CHTOP, CHUK, CHURC1-FNTB, CIAO1, CIART, CIDEA, CIPC, CIRBP, CIRSR, CISH, CITED4, CKAP2L, CKMT1A, CKMT1B, CKMT2, CLASP1, CLCA4, CLCC1, CLCN2, CLCN4, CLCN5, CLCN6,
CLCN7, CLDN1, CLEC14A, CLEC16A, CLGN, CLHC1, CLIC1, CLINT1, CLIP2, CLIP3, CLIP4, CLK1, CLMN, CLMP, CLN8, CLPB, CLSTN2, CLTCL1, CLVS2, CLYBL, CMAS, CMTM4, CMTR1, CNDP1, CNEP1R1,
CNGA3, CNKSR3, CNN2, CNN3, CNNM1, CNNM3, CNNM4, CNOT10, CNOT2, CNP, CNPPD1, CNR1, CNTN1, CNTN3, CNTN4, CNTN5, CNTNAP2, CNTNAP4, CNTNAP5, COG4, COG5, COG6, COG7, COIL, COL11A1,
COL12A1, COL13A1, COL14A1, COL1A1, COL1A2, COL21A1, COL24A1, COL25A1, COL27A1, COL3A1, COL4A2, COL4A4, COL5A1, COL5A3, COL6A3, COL7A1, COL8A1, COLGALT2, COMMD10, COMMD2, COMMD3-BMI1, COMMD7, COMMD8, COP1, COPG1,
COPG2, COPRS, COPS2, COPS6, COPS8, COQ10A, COQ7, COQ8A, CORO1A, CORO2A, CORO2B, CORO7-PAM16, COX15, COX18, COX19, COX7B, CP, CPA1, CPEB1, CPLANE1, CPLX1, CPM, CPS1, CPSF1, CPT1C,
CPVL, CRACD, CRACDL, CRB1, CRB2, CREB3L4, CREG1, CREG2, CRELD2, CREM, CRIM1, CRIPT, CRISPLD1, CRLF3, CRLS1, CRNKL1, CRTAC1, CRTAP, CRTC1, CRTC2, CRYL1, CSE1L, CSF1R, CSF2RA, CSGALNACT1,
CSGALNACT2, CSMD2, CSMD3, CSNK2A3, CSPG4, CSPG5, CSRNP2, CSRP1, CSRP2, CST2, CSTF2, CSTF2T, CSTF3, CTAGE9, CTBP1, CTBS, CTC1, CTDNEP1, CTDSP1, CTDSPL, CTHRC1, CTIF, CTNNA2, CTNNA3, CTNNBIP1,
CTNND1, CTNND2, CTNS, CTPS1, CTPS2, CTSB, CTSD, CTSF, CTSO, CTSS, CTSZ, CTTNBP2, CTTNBP2NL, CUEDC2, CUL1, CUL2, CUL3, CUL4A, CUL4B, CUL7, CUX2, CUZD1, CWF19L1, CX3CL1, CXCL11,
CXCL12, CXCL16, CXCL3, CXXC5, CYB561A3, CYB5D1, CYB5R1, CYB5R5, CYFIP1, CYGB, CYP20A1, CYP26B1, CYP2C8, CYP4F22, CYP51A1, CYP7B1, CYP8B1, CYRIA, CYRIB, CYYR1, DAB2IP, DACH1, DACT1, DAGLA, DAP,
DAPK1, DBT, DCAF12, DCAF12L2, DCAF16, DCAF4L1, DCBLD1, DCHS1, DCHS2, DCLK1, DCLK2, DCLRE1B, DCN, DCP1A, DCP1B, DCPH1, DCTN2, DCTN3, DCTN5, DCUN1D2, DCX, DDAH1, DDB1, DDIT3, DDIT4,
DDIT4L, DDN, DDR2, DDX18, DDX19A, DDX19B, DDX20, DDX31, DDX41, DDX49, DDX55, DDX56, DEAF1, DEDD, DEGS2, DENND10, DENND11, DENND1A, DENND1B, DENND2A, DENND2B, DENND2C, DENND4A, DENND4B, DENND5A,
DENND5B, DENR, DEPDC1B, DEPTOR, DERL2, DERPC, DES, DESI1, DET1, DGAT2, DGKA, DGKD, DGKI, DGKK, DGKZ, DGLUCY, DGUOK, DHCR24, DHDDS, DHPS, DHRS11, DHRS13, DHRS3, DHRS7, DHRSX,
DHX16, DHX35, DHX57, DIABLO, DIP2A, DIP2C, DIRAS2, DIRAS3, DIS3, DIS3L, DKK3, DLAT, DLC1, DLD, DLG2, DLG3, DLGAP1, DLGAP2, DLGAP4, DLGAP5, DLST, DLX1, DLX3, DLX5, DLX6,
DMKN, DMTF1, DMTN, DMWD, DMXL1, DNAAF11, DNAAF2, DNAAF5, DNAAF9, DNAH11, DNAH14, DNAI3, DNAJB5, DNAJC10, DNAJC15, DNAJC16, DNAJC2, DNAJC27, DNAJC30, DNAL4, DNER, DNHD1, DNM1, DNMBP, DOCK1,
DOCK11, DOCK3, DOCK7, DOK6, DOP1B, DPF2, DPH1, DPH3, DPH5, DPM1, DPP10, DPP6, DPT, DPY19L4, DPYD, DPYSL4, DPYSL5, DRAM2, DRC11, DRD1, DRG1, DSCAM, DSCAML1, DSCC1, DSTN,
DSTYK, DTD1, DTNB, DTWD2, DTX3L, DTX4, DUS4L-BCAP29, DUSP10, DUSP26, DUSP28, DVL3, DYM, DYNC1I2, DYNC2H1, DYNC2I1, DYNC2LI1, DYNLL1, DYNLRB1, DYRK4, DZIP1, DZIP3, E2F7, EAF1, EBAG9, EBF3,
EBF4, ECE1, ECE2, ECHDC2, ECI2, ECRG4, ECSIT, ECT2, EDA, EDEM2, EDEM3, EEF1A1, EEF1AKMT2, EEF1AKMT4-ECE2, EEFSEC, EFCAB11, EFCAB13, EFCAB5, EFEMP1, EFEMP2, EFHD1, EFNA1, EFR3B, EFS, EGLN1,
EGR3, EGR4, EHBP1, EHD1, EHD2, EHD3, EHHADH, EI24, EID1, EIF1AY, EIF2AK4, EIF2B1, EIF2B2, EIF2B3, EIF2S2, EIF2S3, EIF2S3B, EIF3B, EIF3CL, EIF3D, EIF3H, EIF3J, EIF4A3, EIF4E, EIF4ENIF1,
EIF4G3, EIF5A, EIF5A2, EIF6, ELAC2, ELAPOR2, ELAVL2, ELAVL3, ELF2, ELFN1, ELFN2, ELP1, ELP2, ELP3, ELP6, EMB, EMC1, EMC10, EMD, EMILIN3, EML5, EMP1, EMP2, ENDOD1, ENG,
ENOPH1, ENOX1, ENPP2, ENSG00000100101, ENSG00000111780, ENSG00000124593, ENSG00000125695, ENSG00000141979, ENSG00000167774, ENSG00000173867, ENSG00000197991, ENSG00000198211, ENSG00000203546, ENSG00000228144, ENSG00000244255, ENSG00000248751, ENSG00000249209, ENSG00000249967, ENSG00000250264, ENSG00000250349, ENSG00000250644, ENSG00000254553, ENSG00000255330, ENSG00000255439, ENSG00000255508,
ENSG00000255639, ENSG00000255835, ENSG00000255872, ENSG00000256206, ENSG00000256500, ENSG00000256646, ENSG00000256861, ENSG00000257065, ENSG00000257390, ENSG00000257767, ENSG00000258064, ENSG00000258311, ENSG00000258461, ENSG00000258465, ENSG00000258529, ENSG00000258653, ENSG00000258790, ENSG00000258830, ENSG00000258864, ENSG00000258881, ENSG00000259522, ENSG00000259529, ENSG00000259753, ENSG00000260170, ENSG00000260342,
ENSG00000260371, ENSG00000260729, ENSG00000260914, ENSG00000261147, ENSG00000261611, ENSG00000262302, ENSG00000262526, ENSG00000263020, ENSG00000263620, ENSG00000263809, ENSG00000264058, ENSG00000264187, ENSG00000264324, ENSG00000266076, ENSG00000266086, ENSG00000266302, ENSG00000266728, ENSG00000267261, ENSG00000267303, ENSG00000267618, ENSG00000267748, ENSG00000268107, ENSG00000268163, ENSG00000268173, ENSG00000269179,
ENSG00000269237, ENSG00000269533, ENSG00000269693, ENSG00000271698, ENSG00000271741, ENSG00000271949, ENSG00000272162, ENSG00000272410, ENSG00000272617, ENSG00000272647, ENSG00000272772, ENSG00000272897, ENSG00000272916, ENSG00000272921, ENSG00000273088, ENSG00000273155, ENSG00000273167, ENSG00000273217, ENSG00000273259, ENSG00000273398, ENSG00000274944, ENSG00000281039, ENSG00000281938, ENSG00000282034, ENSG00000282218,
ENSG00000282278, ENSG00000283149, ENSG00000283189, ENSG00000283228, ENSG00000283321, ENSG00000283761, ENSG00000283765, ENSG00000283782, ENSG00000283952, ENSG00000284057, ENSG00000284431, ENSG00000284461, ENSG00000284554, ENSG00000284773, ENSG00000284820, ENSG00000284946, ENSG00000284989, ENSG00000285000, ENSG00000285130, ENSG00000285238, ENSG00000285245, ENSG00000285253, ENSG00000285283, ENSG00000285304, ENSG00000285330,
ENSG00000285382, ENSG00000285404, ENSG00000285505, ENSG00000285542, ENSG00000285589, ENSG00000285625, ENSG00000285635, ENSG00000285641, ENSG00000285708, ENSG00000285779, ENSG00000285791, ENSG00000285816, ENSG00000285827, ENSG00000285837, ENSG00000285839, ENSG00000285854, ENSG00000285897, ENSG00000285901, ENSG00000285932, ENSG00000285982, ENSG00000285991, ENSG00000286022, ENSG00000286185, ENSG00000286192, ENSG00000286239,
ENSG00000287856, ENSG00000288053, ENSG00000288564, ENSG00000288591, ENSG00000288637, ENSG00000288640, ENSG00000288674, ENSG00000288684, ENSG00000288698, ENSG00000288699, ENSG00000288710, ENSG00000288721, ENSG00000288725, ENSG00000289027, ENSG00000289517, ENSG00000289685, ENSG00000289694, ENSG00000289697, ENSG00000289720, ENSG00000290180, ENSG00000290217, ENSG00000290315, ENSG00000291239, ENTPD3, ENTPD4,
ENY2, EOMES, EP400, EPAS1, EPB41, EPB41L1, EPB41L2, EPB41L3, EPB41L4B, EPHA3, EPHA4, EPHA5, EPHA6, EPHB1, EPHB3, EPHX2, EPHX4, EPM2A, EPN1, EPN2, EPOP, EPS15L1, ERAL1, ERAP1, ERBB4,
ERC2, ERCC5, ERCC6L, ERCC8, ERG, ERGIC1, ERH, ERI3, ERICH1, ERICH3, ERLEC1, ERMARD, ERMN, ERMP1, ERN1, ERO1B, ERV3-1, ESPL1, ESPN, ESRP1, ESRRA, ESRRG, ETAA1, ETF1, ETFA,
ETFDH, ETS1, ETS2, ETV6, EVA1C, EVC2, EVI2A, EXOC1, EXOC2, EXOC3, EXOC4, EXOC6, EXOC6B, EXOC8, EXOSC1, EXOSC9, EXT1, EXT2, EXTL3, EYA1, EYA4, EZH1, EZH2, EZR, F13A1,
F2R, F2RL1, F8A1, F8A2, FAABTP, FAAP100, FABP3, FABP7, FADD, FAF1, FAH, FAM107A, FAM110C, FAM114A1, FAM114A2, FAM131A, FAM131B, FAM133B, FAM135B, FAM13C, FAM149B1, FAM171A1, FAM171B, FAM177A1, FAM193B,
FAM199X, FAM204A, FAM20A, FAM20C, FAM220A, FAM24B-CUZD1, FAM3C, FAM47E-STBD1, FAM53B, FAM76B, FAM78B, FANCI, FANCL, FANCM, FAP, FAR2, FARS2, FASTKD1, FASTKD3, FAT4, FAXC, FBLIM1, FBLN2, FBLN5, FBN2,
FBP1, FBRS, FBXL19, FBXL7, FBXO11, FBXO22, FBXO25, FBXO33, FBXO34, FBXO36, FBXO38, FBXO42, FBXO46, FBXO9, FBXW7, FBXW9, FCGR1A, FCHO2, FCRLB, FDX1, FER, FERMT1, FERMT3, FERRY3, FES,
FEZ1, FGA, FGD6, FGF10, FGF13, FGF14, FGF2, FGF7, FGG, FH, FHL1, FHL3, FHL5, FHOD3, FIGNL2, FILIP1, FILIP1L, FKBP14, FKBP1C, FKBP3, FKBP5, FKBP7, FKTN, FLAD1, FLNB,
FLRT3, FLT1, FLVCR1, FMN2, FMNL3, FMO2, FMO4, FN3K, FOCAD, FOLH1, FOLR2, FOXA1, FOXF1, FOXG1, FOXJ2, FOXM1, FOXO3B, FOXQ1, FOXRED1, FPGT-TNNI3K, FPR1, FRAS1, FREM2, FREM3, FRK,
FRMD5, FRMD8, FRRS1L, FSAF1, FSCN1, FSD1, FSD1L, FST, FSTL1, FSTL3, FSTL4, FSTL5, FTSJ1, FTSJ3, FUBP1, FUBP3, FUCA2, FUT1, FUT8, FUT9, FXN, FYN, FZD7, G6PC2, G6PD,
GABARAPL2, GABBR1, GABBR2, GABPA, GABPB2, GABRA1, GABRA2, GABRA3, GABRA4, GABRA5, GABRB2, GABRB3, GABRD, GABRE, GABRG1, GABRG2, GABRG3, GAD1, GAD2, GAL, GALC, GALNT16, GALNT3, GALNT4, GALR1,
GAP43, GAPVD1, GARNL3, GARRE1, GAS1, GAS2L1, GAS2L3, GASK1B, GATA2, GATA3, GATA4, GATAD2A, GATC, GATD1, GBE1, GBX2, GCHFR, GCLM, GCN1, GDA, GDF11, GDF7, GDNF, GEMIN2, GEMIN5,
GEMIN6, GEMIN7, GEN1, GET1, GET1-SH3BGR, GFAP, GFM1, GFOD2, GFPT2, GFRA1, GFRA2, GGA2, GGCT, GGCX, GGNBP2, GGPS1, GGT5, GGT7, GHITM, GHR, GIGYF2, GIMAP2, GIMAP4, GIT1, GJB1,
GJB6, GJC1, GJD2, GLB1, GLCE, GLI3, GLIPR1, GLIPR2, GLMN, GLO1, GLOD4, GLRB, GLRX, GLRX2, GLS, GLT1D1, GLTP, GLUD1, GLUD2, GLUL, GLYR1, GMDS, GMEB1, GMPR2, GNA11,
GNA12, GNA13, GNAI1, GNAL, GNAO1, GNAS, GNAZ, GNB1L, GNB2, GNB4, GNB5, GNE, GNG11, GNL1, GNPAT, GOLGA7B, GOLGA8H, GOLGB1, GOLIM4, GOLPH3L, GOPC, GOSR1, GOT2, GPALPP1, GPAT3,
GPATCH1, GPATCH11, GPBP1L1, GPC1, GPC6, GPD1L, GPHRB, GPI, GPKOW, GPM6A, GPM6B, GPN1, GPNMB, GPR12, GPR137C, GPR146, GPR155, GPR158, GPR161, GPR176, GPR180, GPR26, GPR37L1, GPR39, GPR65,
GPR68, GPR83, GPR85, GPR87, GPRASP1, GPRASP2, GPRASP3, GPRC5C, GPRIN1, GPRIN2, GPSM2, GPX3, GPX7, GPX8, GRAMD1A, GRB2, GREB1, GREB1L, GREM1, GREM2, GRHL2, GRHPR, GRIA1, GRIA2, GRIA3,
GRIA4, GRIN1, GRIN2A, GRIN2B, GRK5, GRM1, GRM2, GRM3, GRM5, GRN, GRPEL2, GSDME, GSS, GSTCD, GSTM3, GTF2A2, GTF2E1, GTF2E2, GTF2H1, GTF2H2, GTF2H2C, GTF2H5, GUCY1A2, GUF1, GULP1,
GXYLT1, GXYLT2, GYG1, GZF1, H1-3, H2AC14, H2BC26, H3C1, H3C3, H3C6, H4C16, HABP4, HACD3, HADH, HAGH, HARBI1, HARS2, HAS2, HASPIN, HAUS6, HAX1, HBA2, HBE1, HBEGF, HCFC1,
HCN1, HCN2, HCN3, HDAC5, HDAC6, HDGFL3, HDX, HEATR5A, HEATR5B, HEATR6, HECA, HECTD2, HECTD3, HECTD4, HECW1, HEG1, HELQ, HELZ2, HEPACAM, HERC1, HERC2, HERC3, HERC6, HERPUD2, HEXA,
HEXD, HEXIM1, HEY1, HGF, HGSNAT, HHATL, HHIP, HID1, HIGD1A, HIKESHI, HINFP, HIVEP3, HK2, HLA-DRB5, HLF, HMBS, HMCN1, HMG20A, HMG20B, HMGA1, HMGB3, HMGCLL1, HMGN3, HMGXB3, HMMR,
HMOX2, HNF1B, HNRNPA1L3, HNRNPAB, HNRNPC, HNRNPD, HNRNPH3, HNRNPR, HNRNPUL2-BSCL2, HOXA13, HOXA7, HOXC10, HOXC11, HOXC8, HOXD1, HP1BP3, HPCAL4, HPGDS, HPS5, HPSE, HRG, HRH1, HRK, HS2ST1, HS3ST1,
HS3ST4, HS6ST3, HSD17B7, HSDL2, HSF1, HSPA12A, HSPA12B, HSPA13, HSPA1A, HSPA1L, HSPA9, HSPB3, HSPB8, HSPBAP1, HSPE1-MOB4, HTATSF1, HTD2, HTR1A, HTR1B, HTR1D, HTR3B, HTRA1, HTT, HUNK, HYAL1,
IARS2, ICA1, ICA1L, ICE2, ID1, IDH3G, IDI1, IDS, IFIH1, IFIT1, IFNAR1, IFNAR2-IL10RB, IFNE, IFNGR1, IFNGR2, IFRD1, IFRD2, IFT140, IFT172, IFT22, IFT38, IFT46, IFT52, IFT70A, IFT70B,
IFT80, IFT81, IFT88, IGBP1, IGDCC3, IGF2, IGF2BP3, IGFBP2, IGFBP4, IGFBP5, IGFBP7, IGHMBP2, IGSF1, IGSF10, IGSF11, IGSF9B, IKBKB, IKZF2, IKZF4, IKZF5, IL11, IL15, IL17D, IL17RA, IL18BP,
IL1R1, IL1RAPL1, IL4R, ILDR2, ILK, ILKAP, IMMP2L, IMMT, IMP3, INA, INAFM2, INCENP, ING4, INPP4A, INPP4B, INPP5A, INPP5B, INPP5F, INPP5J, INSM1, INSM2, INSYN2A, INSYN2B, INTS1, INTS10,
INTS13, INTS2, INTS3, INTS4, INTS6, INTS6L, INTS7, INTS8, INVS, IP6K3, IPO11, IPO13, IPO8, IPO9, IQGAP1, IQGAP2, IQSEC1, IQSEC3, IRAG1, IRAK3, IRF2BP1, IRF2BPL, IRX2, IRX4, IRX5,
ISCA1, ISCA2, ISCU, ISL1, ISLR, ISOC1, ISY1-RAB43, ISYNA1, ITCH, ITFG1, ITGA1, ITGA11, ITGA7, ITGA8, ITGAV, ITGB4, ITGB6, ITIH5, ITPKB, ITPR2, ITPRIPL2, ITSN1, JADE2, JADE3, JAG1,
JAK1, JAK2, JAKMIP2, JAM2, JAM3, JOSD1, JPH1, JPH4, KALRN, KANK1, KANK2, KANSL2, KANSL3, KAT14, KAT6B, KATNB1, KBTBD11, KBTBD11-OT1, KBTBD4, KCNA1, KCNA3, KCNA4, KCNB2, KCNC2, KCNC3,
KCND2, KCND3, KCNH3, KCNH7, KCNH8, KCNIP1, KCNIP4, KCNJ3, KCNJ6, KCNJ8, KCNJ9, KCNK1, KCNK10, KCNK3, KCNMA1, KCNMB4, KCNN2, KCNN3, KCNQ2, KCNQ3, KCNRG, KCNT1, KCNT2, KCNV1, KCTD16,
KCTD6, KCTD8, KCTD9, KDM1A, KDM1B, KDM2B, KDM3A, KDM3B, KDM4A, KDM4C, KDM5D, KDR, KEAP1, KIAA0232, KIAA0408, KIAA0586, KIAA0753, KIAA1549, KIAA1549L, KIDINS220, KIF14, KIF16B, KIF1A, KIF1C, KIF20B,
KIF21A, KIF21B, KIF22, KIF24, KIF26A, KIF26B, KIF27, KIF3B, KIF5A, KIF5C, KIF6, KIFAP3, KIFBP, KIFC1, KIT, KLC2, KLC4, KLF15, KLF4, KLHDC1, KLHDC2, KLHDC9, KLHL13, KLHL23, KLHL24,
KLHL26, KLHL27, KLHL29, KLHL31, KLHL32, KLHL41, KLHL5, KLHL8, KLHL9, KLK6, KNDC1, KNG1, KRIT1, KRT222, KRT8, KRTCAP2, KSR1, KSR2, KXD1, KY, KYAT1, KYAT3, KYNU, L1CAM, LACC1,
LAMA2, LAMA4, LAMC2, LAMC3, LAMTOR3, LANCL2, LANCL3, LAP3, LARGE1, LARP4B, LARS2, LASP1, LASP1NB, LCA5, LCMT1, LCMT2, LCP1, LCP2, LDB2, LDB3, LDLRAD4, LDLRAP1, LEMD3, LEPR, LEPROT,
LETMD1, LGALS8, LGI2, LGMN, LHFPL3, LHX4, LIG1, LIG3, LIG4, LIMCH1, LIMK1, LIMS1, LIN52, LIN7A, LINGO2, LIPH, LIPT1, LIX1, LLGL1, LMAN2L, LMBRD2, LMNA, LMO7, LMOD2, LMX1B,
LNPK, LNX1, LNX2, LOC122455342, LOC128031833, LOC128125816, LOC128706666, LONP1, LONRF2, LOX, LPCAT2, LPCAT3, LPCAT4, LPIN1, LPIN2, LRCH2, LRCH4, LRFN5, LRP1B, LRP2, LRP2BP, LRP4, LRPAP1, LRRC14, LRRC17,
LRRC20, LRRC34, LRRC36, LRRC3B, LRRC4, LRRC45, LRRC49, LRRC4B, LRRC4C, LRRC55, LRRFIP2, LRRN1, LRRN2, LRRN3, LRRTM2, LRRTM3, LRSAM1, LSM12, LSM14B, LSM3, LSS, LTAP1, LTBP2, LTBP4, LUC7L,
LUC7L3, LURAP1L, LY75, LYPD1, LYPD3, LYPD6, LYRM1, LYRM7, LYSET, LYST, LZTFL1, LZTR1, MAD1L1, MAD2L1BP, MADD, MAFK, MAG, MAGED2, MAGEE1, MAGEH1, MAGEL2, MAGI1, MAGI2, MAGI3, MAGIX,
MAGOHB, MALRD1, MAMDC2, MAML2, MAN1A1, MAN1A2, MAN1B1, MAN1C1, MAN2A1, MAN2B2, MAN2C1, MANBA, MANBAL, MANEA, MAOA, MAP1A, MAP1LC3B, MAP2, MAP2K4, MAP2K6, MAP3K12, MAP3K13, MAP3K7, MAP3K8, MAP4K2,
MAP7, MAP7D3, MAPDA, MAPK10, MAPK7, MAPK8IP1, MAPK8IP3, MAPK9, MAPKAPK5, MAPRE1, MAPT, MARCHF11, MARK1, MARS1, MARS2, MARVELD3, MAST1, MAST3, MAST4, MATCAP1, MATN2, MATR3, MB, MBD4, MBIP,
MBLAC2, MBOAT2, MBTD1, MBTPS1, MCCC1, MCFD2, MCHR2, MCM10, MCM5, MCM7, MCM8, MCOLN1, MCTP1, MCTP2, MCTS2, MDGA1, MDGA2, MDH1, ME1, ME3, MEA1, MECOM, MED10, MED23, MED24,
MED26, MED28, MED9, MEDAG, MEF2C, MEGF10, MEI4, MEIS1, MEIS2, MELK, MEN1, MERTK, MEST, MET, METTL14, METTL17, METTL18, METTL2A, METTL4, MEX3A, MEX3B, MFAP3L, MFN2, MFSD1, MFSD2A,
MFSD6, MFSD8, MGAT1, MGAT3, MGAT4C, MGRN1, MGST2, MIA3, MICAL1, MICAL3, MICALL1, MICU1, MICU2, MICU3, MID1, MID2, MIMS1, MIMS2, MINAR1, MINDY3, MIPEP, MITF, MIX23, MKKS, MKNK1,
MKRN2, MKX, MLC1, MLIP, MLLT3, MLXIPL, MLYCD, MMAB, MMADHC, MME, MMP14, MMP16, MMP2, MMP24, MMP3, MMRN1, MMS22L, MN1, MNAT1, MNMIP1, MNS1, MNT, MOB1A, MOB3B, MOBP,
MOCS2, MOGS, MON2, MOV10, MOXD1, MPC1, MPDZ, MPEG1, MPHOSPH6, MPHOSPH8, MPI, MPL, MPLKIP, MPP2, MPP3, MPPED1, MPV17, MPV17L, MPZL3, MR1, MRAP2, MRC1, MRC2, MRE11, MRFAP1,
MRGBP, MRGPRF, MRI1, MRM3, MRO, MRPL1, MRPL16, MRPL21, MRPL22, MRPL3, MRPL40, MRPL42, MRPL43, MRPL45, MRPL46, MRPL50, MRPL55, MRPS18C, MRPS22, MRPS27, MRPS30, MRPS33, MRPS5, MRTFA, MS4A7,
MSANTD2, MSANTD3-TMEFF1, MSL1, MSRB1, MSX2, MT-ND1, MTA1, MTAP, MTCH2, MTERF2, MTFMT, MTG2, MTHFD1, MTHFD1L, MTHFSD, MTMR14, MTMR2, MTMR3, MTMR7, MTNAP1, MTO1, MTOR, MTR, MTSS1, MTSS2,
MTUS2, MUC15, MUC6, MVB12B, MXI1, MXRA5, MXRA8, MYBPC1, MYBPC3, MYEF2, MYH10, MYH7, MYL12A, MYL7, MYLK, MYO1C, MYO1D, MYO1E, MYO3A, MYO5B, MYO5C, MYO6, MYO9A, MYOCD, MYOD1,
MYOM2, MYPN, MYT1L, N4BP2, N4BP2L1, NAA16, NAALAD2, NAB2, NACA, NACA2, NACAD, NADK2, NADSYN1, NAF1, NAGK, NAGPA, NAIP, NALCN, NALF1, NALF2, NAMPT, NANP, NAP1L4, NAP1L5, NAPB,
NAPG, NARF, NARS1, NARS2, NAV2, NAV3, NBAS, NBEA, NBEAL1, NBPF1, NBPF19, NBPF8, NCALD, NCAM1, NCAM2, NCAN, NCAPD3, NCAPH, NCBP1, NCBP3, NCDN, NCEH1, NCK2, NCKAP5, NCOA4,
NCOA7, NCOR1, NCOR2, NCR3LG1, NDC1, NDFIP1, NDFIP2, NDNF, NDRG2, NDST2, NDUFA5, NDUFA8, NDUFA9, NDUFAF4, NDUFAF7, NDUFB1, NDUFB8, NDUFS6, NDUFV2, NEB, NECAB1, NECTIN3, NECTIN4, NEDD1, NEDD4,
NEDD4L, NEDD8, NEFL, NEFM, NEGR1, NEIL2, NEK10, NEK6, NEK8, NELFCD, NELL1, NELL2, NEMF, NEMP2, NENF, NETO1, NEUROD6, NEXN, NF2, NFASC, NFATC1, NFATC2, NFE2L1, NFE2L2, NFE2L3,
NFKB2, NFKBIZ, NFRKB, NFS1, NFXL1, NFYA, NGLY1, NHEJ1, NHLH2, NHS, NHSL2, NIBAN1, NICN1, NID1, NID2, NIF3L1, NIN, NIPAL2, NIPSNAP3A, NKAIN2, NKAPL, NKRF, NKTR, NKX3-2, NKX6-3,
NLGN1, NLGN4X, NLGN4Y, NLK, NLN, NLRX1, NME1-NME2, NME2, NME3, NME6, NME7, NME9, NMI, NMRK1, NMT1, NNAT, NOA1, NOAZFP, NOC2L, NOC4L, NOCT, NOL10, NOL11, NOL4, NOL4L
